# Nkx2-5 (NK2 homeobox 5) (part 1 of 2)

Organism: Mus musculus
Source: UniBind robust binding sites
Method: ChIP-seq peaks with a well-placed motif match, within 1000 bases of a transcription start site; from most of the collection's experiments

Genes with a site, most supported first (5289):
Atp6v1h, Cops5, Cspp1, Ncoa2, Prim2, 1700001G17Rik, Ankrd39, Unc50, Coa5, Rnf149, Fhl2, Cavin2, Gm31812, Sf3b1, Spats2l, Ppil3, Nif3l1, Fzd5, Idh1, Fn1, Apol7d, ENSMUSG00000093956, ENSMUSG00000093843, Ctdsp1, Zfp142,
Bcs1l, Des, Trip12, Fbxo36, Psmd1, Pde6d, Cops7b, Hdac4, Gin1, Ppip5k2, Pam, Relch, Pign, Clasp1, Tfcp2l1, Dbi, Yod1, Gm37333, Csrp1, Gm15479, Glul, Teddm2, Mir8114, Cop1, Gm32391,
Tiprl, Pou2f1, Gm26665, Tmco1, Gm37748, Atf6, Sdccag8, Cep170, Hnrnpu, Rrp15, ENSMUSG00000097784, Prox1, Utrn, Arhgap18, Traf3ip2, Gm16364, Gtf3c6, ENSMUSG00000065870, Snord3a, Ddo, Gja1, Ddit4, Ccar1, Slc25a16, ENSMUSG00000088674,
Ctnna3, Arid5b, Smarcb1, Agpat3, Gm47992, Hacl2, Bsg, Midn, Pip5k1c, Zfp873, Lta4h, Cnot2, Gm31593, Lrrc10, Gm4129, Ddit3, ENSMUSG00000092384, LOC139637967, Atp5f1b, ENSMUSG00000111947, Rps26, Rab5b, Pym1, Morc2a, Tug1,
Ogdh, Ppia, 4933406G16Rik, Meis1, Sertad2, Lgalsl, B3gnt2, Ubtd2, Pank3, Zfp62, Sqstm1, Maml1, Skp1, Zfp39, ENSMUSG00000086063, Mprip, Alkbh5, Tmem11, Specc1, Ncor1, Tmem107, Per1, Aloxe3, Efnb3, Wrap53,
Taok1, Zfp207, Nme1, Nme1-nme2, Sp2, Osbpl7, Cdk12, Top2a, Gm12348, Klhl11, Stat3, Psmc3ip, ENSMUSG00000065944, Dhx8, Myl4, LOC115487808, Tanc2, Wipi1, Sec14l1, Rnf213, Rab10, Wdcp, Nol10, ENSMUSG00000114024, Rrm2,
Id2, Cbll1, Ifrd1, Gm7008, Mir1938, Pnpla8, Gm47096, Scfd1, Ppp2r3c, Prorp, Psma6, Plekhg3, Mir5135, Zfp410, Gm47484, Acyp1, Cipc, Tshr, Gm48296, Cpsf2, Ndufb1, Ubr7, Gm20604, Gon7, Gm28051,
ENSMUSG00000090185, Mark3, Esyt2, Gm48079, Idi1, Gm48574, Tbce, Mplkip, Sugct, H1f2, Nedd9, Nol7, Ptch1, Habp4, Exoc3, Arrdc3, ENSMUSG00000089827, Mef2c, Adamts6, Plk2, Top2b, Rarb, Gm48162, Uqcc5, Capn7,
Sh3bp5, Fermt2, Zfp219, Gm49086, Tox4, Rab2b, Mmp14, Prmt5, Acin1, 1700123O20Rik, Thtpa, Dcaf11, ENSMUSG00000053588, Gmpr2, Nedd8, Pspc1, Zmym5, Cab39l, Setdb2, Sacs, Spryd7, Fdft1, Esco2, R3hcc1, Wbp4,
Elf1, Klf12, Mycbp2, Clybl, Rimoc1, Gm2093, ENSMUSG00000087221, Rictor, Amacr, Sdc2, Cpq, Zfp706, Gm26766, Zhx1, Gm29394, Gm15943, Rnf139, Gm49356, Gm17140, 4933427E11Rik, Jrk, Zfp41, ENSMUSG00000099034, Oplah, Sharpin,
Maf1, Kifc2, Gm49540, Josd1, Atf4, Tef, Gm17597, Xrcc6, Desi1, Snu13, Poldip3, Pim3, 1810021B22Rik, Kmt2d, Gm49437, ENSMUSG00000116506, Tuba1b, ENSMUSG00000116223, Tuba1c, Bcdin3d, Tns2, Aaas, Gm36246, Sp1, ENSMUSG00000052414,
Atf7, Atp5mc2, Mir688, Calcoco1, Pam16, Nmral1, Spidr, Yars2, Crkl, Ap2m1, Polr2h, Tbccd1, Rfc4, ENSMUSG00000116733, A230028O05Rik, Lmln, Zfp148, Umps, Gm15829, Wdr5b, Gsk3b, Adprh, Timmdc1, Gm9968, Cblb,
Gm25723, Nfkbiz, St3gal6, Gbe1, Mir99ahg, Smim11, C030013G03Rik, Wtap, ENSMUSG00000085705, Prdm9, Zfp13, Hcfc1r1, Thoc6, Kctd5, Ccnf, Eci1, Traf7, Snord60, Rab26os, Hagh, Fahd1, Stub1, Mcrip2, Capn15, 1700022N22Rik,
Dusp1, Crebrf, Phf1, Gm36199, Gm50226, Zfp871, ENSMUSG00000091968, Rrp36, Mocs1, Gm20540, Rab5a, Ticam1, Myl12a, Dpy30, Yipf4, Eml4, Ppm1b, 1110020A21Rik, Mettl4, 2700099C18Rik, Bambi, Map3k8, Kif5b, ENSMUSG00000117519, Thoc1,
Osbpl1a, Dsc2, Mapre2, Zfp24, Fam13b, ENSMUSG00000065145, Mcc, Commd10, ENSMUSG00000117588, Tnfaip8, Gm50361, Gm4221, Csnk1a1, Seh1l, Gm26910, ENSMUSG00000117891, Gm50126, Acaa2, Gm10524, Cndp2, Timm21, Fbxo15, 2010003K11Rik, Rce1, Eif1ad,
Banf1, Kat5, Malat1, Neat1, Syvn1, Esrra, Macrod1, Slc3a2, Tut1, Eef1g, Incenp, ENSMUSG00000118100, Gm50324, Fth1, Tmem138, Cyb561a3, Prune2, Klf9, Tjp2, Pip5k1b, ENSMUSG00000117979, Mlana, Sgms1, Pank1, Pdlim1,
Slc25a28, BC037704, Btrc, ENSMUSG00000114673, Xpnpep1, Eif3a, ENSMUSG00000087485, Celf2, Stam, Stamos, Cacnb2, ENSMUSG00000075525, Nebl, Skida1, ENSMUSG00000098575, Nelfb, Phpt1, Inpp5e, Tsc1, Ddx31, Gtf3c4, Usp20, Slc25a25, Dpm2, Ak1,
Dab2ip, Dennd1a, ENSMUSG00000085201, Golga1, Prpf40a, Ttc21b, Ppig, Cdca7, Sp3, Mtx2, Ccdc141, Gm13684, Mybpc3, Caprin1, Rcn1, Dph6, Gm13972, Ivd, Itpka, Gm25857, Mga, Zfp106, Snap23, Mapda, Lcmt2,
Pdia3, Catsper2, Serf2, Hypk, Trpm7, Tmem87b, Stk35, Vps16, Pced1a, Spef1, Cdc25b, Xrn2, Zfp120, Cdk5rap1, Pxmp4, Uqcc1, Dlgap4, Myl9, Blcap, Snhg17, Ralgapb, Lpin3, Srsf6, Gm14267, Dnajc5,
Prkci, Anxa5, 1810062G17Rik, Mir7009, Noct, Elf2, Commd2, Rnf13, Tiparp, 4931440P22Rik, Ccnl1, Gm37305, ENSMUSG00000074513, Kirrel1, Arhgef2, Scamp3, Pygo2, Hax1, Gm19710, Zfp687, Cers2, ENSMUSG00000093424, H4c14, Gm38227, Txnip,
Gm42941, Slc16a1, St7l, Capza1, Ddx20, Extl2, Slc30a7, Lrrc39, Eif4e, Mir1956, Kyat3, Gipc2, Nexn, Runx1t1, Akirin2, Sigmar1, Grhpr, Tdrd7, Gm12593, Jun, ENSMUSG00000085710, Alg6, Leprot, Pde4b, Oma1,
Cyb5rl, Mrpl37, Tmem59, Tceanc2, Tut4, Orc1, Prpf38a, Txndc12, Btf3l4, Ttc39a, Ttc39aos1, Cmpk1, Uqcrh, Ipp, Akr1a1, Zfp691, P3h1, AU022252, Cdca8, Airim, Adprs, Ago1, Srsf4, Trnau1ap, Stx12,
Mtfr1l, Pnrc2, Hnrnpr, Hspg2, Tmco4, Gm29367, Tmem51, Tmem51os1, Slc35e2, Ssu72, Fam133b, Gm43017, Fgl2, Orc5, 6030443J06Rik, Gm26608, ENSMUSG00000089975, Hadha, Hadhb, Slc35f6, Mir5625, Mpv17, Gpn1, ENSMUSG00000107142, Rbks,
Babam2, Cc2d2a, Tmem33, Gm40314, Atp8a1, Gm5108, Aasdh, Mob1b, Cox18, Nup54, Shroom3, Ccng2, Cnot6l, Mrpl1, Enoph1, Hnrnpdl, 5430416N02Rik, ENSMUSG00000098711, ENSMUSG00000098793, Gm42690, Nudt9, Gm43545, Rpl5, Gm35315, Sart3,
Iscu, Dynll1, ENSMUSG00000086368, Tbx3, Gm42930, Mapkapk5, Adam1a, Gm42878, Vps29, Rad9b, Gm43360, P2rx4, Kntc1, Rsrc2, Mphosph9, Mtrfr, Chchd2, Sbds, Tyw1, Gm28616, Tbl2, Bcl7b, Plod3, Znhit1, Ufsp1,
Mir8116, Srrt, Ephb4, Epo, Gnb2, ENSMUSG00000090873, Spacdr, Ttyh3, Radil, Zkscan5, ENSMUSG00000106899, Uspl1, Mm2pr, Gm43332, N4bp2l2, ENSMUSG00000097321, Coxfa4, Lmod2, Cep41, Akr1b1, Zyx, Ezh2, Gars1, Smyd1, Krcc1,
Mir8112, Kdm3a, Polr1a, Ptcd3, Usp39, Retsat, Elmod3, Kcmf1, Dnah6, Snrpg, Kbtbd12, Iqsec1, Tmf1, Mitf, Foxp1, Bhlhe40, 0610040F04Rik, Ogg1, Gm15492, Washc2, 9530062K07Rik, Cacna1c, Erc1, Zfp384, Tnfrsf1a,
Rad51ap1, Ferry3, Ybx3, Lockd, Atf7ip, Gm44140, Dera, Ldhb, Caprin2, Isoc2a, Zfp574, Zfp526, Dedd2, Ccdc97, Hnrnpul1, Zfp60, Supt5, Gmfg, Samd4b, E130208F15Rik, Gapdhs, Gpi1, Nudt19, ENSMUSG00000097509, Gm44573,
Josd2, Gm15545, Prmt1, Nosip, Prrg2, Plekha4, Ppp1r15a, Sphk2, Rpl18, Ldha, E2f8, Gm2788, Chsy1, Fanci, Sema4b, Vps33b, Gm10610, Mesd, Gm49493, Prss23, Crebzf, Ccdc90b, Emsy, Mrpl48, Lamtor1,
Tomt, Lrrc51, Dennd5a, Zfp143, ENSMUSG00000073867, Sbf2, Tead1, 1110004F10Rik, ENSMUSG00000087621, Plekha7, Coq7, Slc68a2, Cdr2, Igsf6, Ubfd1, Ears2, Rabep2, Sh2b1, Pagr1a, Pagr1b, Rnf40, Cfap119, Cox6a2, Zfp696, 2310057M21Rik,
Mtg1, Chid1, Abhd13, Lig4, Irs2, Cul4a, Pcid2, Letm2, ENSMUSG00000043794, Nsd3, Pofut3, Dlc1, B430010I23Rik, Pcm1, Fat1, ENSMUSG00000110409, Gm45358, Palld, Gm10033, Zfp869, Gatad2a, Ap1m1, Ednra, 1700092C02Rik, Gipc1,
ENSMUSG00000118643, Hook2, Mylk3, Itfg1, Tent4b, Nae1, Ca7, Agrp, Gm5914, Slc7a6, Ist1, Ddx19a, Gse1, 1700016A09Rik, Cdt1, Arv1, Ttc13, Pard3, Birc2, Matcap2, Acad8, Thyn1, Prdm10, 4930517E14Rik, Tmem218,
Msantd2, Arhgef12, Kmt2a, ENSMUSG00000110773, Pafah1b2, Pts, Fdxacb1, Cfap68, Hykk, Peak1, Arih1, Fem1b, 2300009A05Rik, Gm16759, Ints14, Clpx, Herc1, Usp3, Nedd4, Gm16262, Tfdp2, Slc25a36, Manf, ENSMUSG00000090207, Ccdc51,
Tma7, Ulk4, ENSMUSG00000110863, Ss18l2, Higd1a, ENSMUSG00000111079, Gm26797, Tcaim, Htatsf1, Mir7091, Zmym3, Rtl5, Gprasp1, Armcx5, Tcea1, Rb1cc1, ENSMUSG00000090031, ENSMUSG00000098201, Mybl1, Vcpip1, Gm39590, Sgk3, Snord87, Arfgef1, Sulf1,
Slco5a1, Gm37702, Gm7593, Tram1, Lactb2, Gm7568, Ly96, Gm28065, Gm26607, Ptp4a1, Bag2, Zfp451, Gm37067, Dst, Bend6, Gm38157, Imp4, Vma22, Fam168b, ENSMUSG00000102202, Fer1l5, Fam178b, Gm37309, Mir6349, Gm3617,
Mrps9, ENSMUSG00000100269, ENSMUSG00000099576, Gm38228, Ecrg4, Tpp2, Tex30, Poglut2, Bivm, Ercc5, Gm28893, Gm8307, Gm18303, Dnah7b, 9330175M20Rik, Nabp1, Nab1, Akap19, Gm28777, Asnsd1, Gm28551, Asdurf, Stk17b, Mir7681, Ccdc150,
Pgap1, Ankrd44, Hspd1, Hspe1, Mars2, Plcl1, Gm38056, Maip1, Tyw5, Sgo2a, Aox1, Ndufb3, Hycc2, Cflar, Gm19125, Gm973, Gm29596, Nop58, Cyp20a1, Gm28094, Pard3b, Nrp2, Eef1b2, Ndufs1, ENSMUSG00000086836,
Klf7, Creb1, Mettl21a, Gm28982, ENSMUSG00000102140, ENSMUSG00000103706, Gm29114, Bard1, ENSMUSG00000094655, Xrcc5, Smarcal1, Gm29185, Gm29358, Tmbim1, Catip, Cnot9, Usp37, Cnppd1, Dnajb2, Speg, Asic4, ENSMUSG00000100553, Mir6352, Cul3, Dock10,
Gm28066, Rhbdd1, Col4a4, Col4a3, Mff, ENSMUSG00000097564, Sphkap, Armc9, Gm45908, Nmur1, Ptma, Gm37967, Alpi, Eif4e2, Atg16l1, Hjurp, Gm38277, Cops8, Lrrfip1, Ube2f, Gpr35, Mir6345, Gm26446, Septin2, Hdlbp,
Sept2, D2hgdh, Gm53038, Gm7967, Gm37779, Zcchc2, Gm7160, Kdsr, ENSMUSG00000083613, Gli2, Gm37219, Epb41l5, 3110009E18Rik, Actr3, Tmem163, Map3k19, Zranb3, R3hdm1, Dars1, Srgap2, Fam72a, Slc41a1, Gm37676, Elk4, Tmcc2,
Dstyk, Rbbp5, 6030442K20Rik, Mdm4, Gm29257, Ppp1r15b, Gm26616, Prelp, Btg2, Gm38140, Tmem183a, Klhl12, Gm37935, Ppp1r12b, Ube2t, Lgr6, Arl8a, ENSMUSG00000087721, Timm17a, Phlda3, Tnnt2, Ascl5, Ddx59, 9230116N13Rik, Dennd1b,
Gm37045, Zbtb41, Aspm, Rgs2, Tpr, Odr4, Gm29188, Ivns1abp, ENSMUSG00000100954, Edem3, Rgl1, Smg7, ENSMUSG00000079138, Lamc1, Gm28286, Ier5, Mr1, Stx6, Qsox1, Cep350, ENSMUSG00000102833, Tor1aip1, Tor1aip2, Abl2, Cacybp,
4933417C20Rik, Gm36975, Rc3h1, Zbtb37, Gas5, Gm26224, Gm22357, Gm22489, Gm37634, Cenpl, Dars2, Pigc, Gm38304, Mettl13, Vamp4, Prrc2c, Fmo6, Prrx1, Ntmt2, Scyl3, Gm32569, Sft2d2, Gpr161, Mpc2, Dcaf6,
Gm38210, Gm18407, Rcsd1, Creg1, Styxl2, Tada1, Pbx1, Uap1, ENSMUSG00000096547, ENSMUSG00000053925, Tomm40l, Ppox, Ufc1, ENSMUSG00000103983, Usf1, F11r, Alyref2, ENSMUSG00000091993, ENSMUSG00000094668, Pigm, Fh1, Pld5, Zbtb18, Gm26801, ENSMUSG00000101746,
Desi2, Drc8, Cnst, Gm38169, Stum, Parp1, Tmem63a, Nvl, Cnih4, Wdr26, Lbr, Enah, Fbxo28, Trp53bp2, ENSMUSG00000073482, Capn2, Disp1, Dusp10, 1700056E22Rik, Eprs1, ENSMUSG00000097261, Gm37491, Tgfb2, Gm29491, Spata17,
Gpatch2, Gm28172, Prox1os, Angel2, Flvcr1, Nenf, Ppp2r5a, Gm37432, Nek2, Gm38037, Gm10516, Gm37055, Sertad4, Gm15867, A330023F24Rik, Gm16897, Cd46, ENSMUSG00000099208, Zbtb2, Rmnd1, Dcph1, Syne1, ENSMUSG00000096553, Fbxo5, Pcmt1,
Stxbp5, ENSMUSG00000112146, Plagl1, ENSMUSG00000098635, Phactr2, Heca, Abracl, Reps1, Nhsl1, Map3k5, Pde7b, ENSMUSG00000111227, Sgk1, Rps12, Gm23130, Ccn2, L3mbtl3, Rnf146, Gm30698, Trmt11, Hint3, Hey2, Trdn, Rwdd1, Gm48045,
Hdac2, ENSMUSG00000046463, Lama4, Rev3l, Traf3ip2os1, Gm16210, Slc60a2b, Rpf2, Amd1, Gm47473, Foxo3, Afg1l, ENSMUSG00000111171, Mtres1, Cd24a, 1700027J07Rik, Qrsl1, Rtn4ip1, Prep, Nus1, ENSMUSG00000112376, Gm47644, Cep85l, Gm47722, Man1a,
Gm16998, Tbc1d32, LOC100504180, Duxf3, Gcc2, Lims1, Ranbp2, Ccdc138, Edar, Septin10, Sowahc, P4ha1, Anapc16, Ascc1, ENSMUSG00000077090, Psap, Unc5b, Gm47594, Gm28447, Aifm2, Hkdc1, Supv3l1, 4930507D05Rik, Vps26a, Dna2,
Hnrnph3, Pbld2, Gm31763, 4930543I11Rik, Cabcoco1, Cdk1, Ank3, ENSMUSG00000087774, Bicc1, Cisd1, Zwint, Bcr, Gm46234, Adora2a, Snrpd3, Gucd1, Gstt1, Gstt2, Prmt2, Mcm3ap, Ybey, ENSMUSG00000112773, Slc19a1, Ube2g2, Mir1930,
Icosl, Rrp1, Gm25794, Palm, Gm48495, Ptbp1, E130317F20Rik, Plppr3, Arid3a, Cirbp, Ndufs7, Dazap1, Apc2, Tcf3, Rexo1, Mknk2, Sf3a2, Plekhj1, Slc39a3, Dapk3, ENSMUSG00000053603, Apba3, Cactin, Hmg20b, Tle6,
Gm4924, Gm47073, Txnrd1, Eid3, Aldh1l2, Gm47962, Ric8b, Fhl4, Tmem263, Mterf2, Timp3, Hsp90b1, Ttc41, ENSMUSG00000092686, ENSMUSG00000054027, Gm30073, Ikbip, Apaf1, Metap2, Gm48126, Fgd6, Vezt, Gm49628, Cradd, Galnt4,
Gm48768, LOC118567817, Cep290, Tmtc3, Ccdc59, Mettl25, Otogl, E2f7, Gm22186, Bbs10, Gm28592, Rab21, ENSMUSG00000112301, Tmem19, Kcnmb4os2, Yeats4, Gm48772, Mdm2, Gm37852, Cand1, ENSMUSG00000111972, Wif1, Rassf3, Rxylt1, Ppm1h,
Usp15, ENSMUSG00000099088, Mir546, Cdk4, ENSMUSG00000092593, Mars1, Lrp1, Stat6, ENSMUSG00000040195, Baz2a, Rbms2, Timeless, Cnpy2, Cs, Rnf41, Gm26347, Esyt1, Gm29585, Rpl41, Cdk2, Tmem198b, Ormdl2, Sarnp, Bloc1s1, Pik3ip1,
Gm12592, Tcn2, Pes1, Sec14l2, Castor1, Gm11032, Zmat5, Nf2, Gm24958, ENSMUSG00000104880, Ewsr1, Rhbdd3, Xbp1, Urgcp, Ube2d-ps, Gck, Gm11967, Nudcd3, A730071L15Rik, Ddx56, Snora9, Snhg15, Ccm2, Gm24000, Tbrg4,
Fignl1, ENSMUSG00000086584, Cobl, Sec61g, Fbxo48, Eldr, Gm16140, Spred2, ENSMUSG00000085035, Gm26253, Rab1a, Ugp2, Gm12043, Wdpcp, Mdh1, Gm12050, Gm12055, Commd1, Commd1b, Xpo1, Bcl11a, Gm12064, Ccdc88a, Rps27a, Clhc1,
Rtn4, Psme4, Asb3, Erlec1, Chac2, Stc2, Fbxw11, Npm1, Ranbp17, Mat2b, Ccng1, Pttg1, Slu7, Pwwp2a, Ublcp1, Thg1l, Cyfip2, Gm12170, Sgcd, Rack1, Gm25296, Trim41, Btnl9, Mapk9, Tbc1d9b,
Hnrnph1, Clk4, Msantd5l, Phykpl, Nhp2, Trappc2b, Sar1b, Ube2b, Gm12204, Vdac1, Septin8, Carinh, Rapgef6, Cdc42se2, Hint1, Slc36a1, Atox1, G3bp1, Galnt10, Sap30l, 2010001A14Rik, Zfp672, ENSMUSG00000087347, ENSMUSG00000072902, Mrpl55,
2610507I01Rik, 1700007J10Rik, Srebf1, ENSMUSG00000098349, Tom1l2, Drc3, Top3a, Smcr8, Map2k3os, Usp22, B9d1, ENSMUSG00000060808, Prpsap2, Adora2b, Cenpv, Ubb, ENSMUSG00000087120, ENSMUSG00000077457, ENSMUSG00000085762, Cdrt4, Cdrt4os2, Pmp22, Hs3st3b1, Elac2, Gm12304,
Ccdc42, Myh10, Rpl26, Borcs6, ENSMUSG00000072809, Snord118, Gm12306, ENSMUSG00000088787, Kcnab3, Kcnab3os, Trp53, Fxr2, Cd68, Eif4a1, Polr2a, Tnk1, Slc2a4, Acadvl, Slc16a13, Gm21988, Rnasek, Pelp1, Med11, Slc25a11, Rnf167,
Camta2, Gm57849, Smtnl2, Ankfy1, Gm26121, Pafah1b1, Tsr1, ENSMUSG00000077493, Gm28180, Wdr81, Mir22, Rilp, Myo1c, Crk, Dbil5, Gemin4, Glod4, Mrm3, Nxn, Nsrp1, Mir423, Nufip2, Myo18a, Dhrs13, Dhrs13os,
Fam222b, Traf4, Rpl23a, ENSMUSG00000065676, Rab34, Unc119, Ift20, Tnfaip1, ENSMUSG00000084969, Crlf3, Rhot1, Psmd11, Cct6b, Zfp830, Lig3, Gm11423, Rad51d, Slfn10, Gm48434, ENSMUSG00000064856, Taf15, ENSMUSG00000084666, Aatf, Dhrs11, 4930502E09Rik,
Znhit3, Chct1, Appbp2os, Appbp2, Brip1, Brip1os, Ints2, Tubd1, Rps6kb1, Cltc, Dhx40, Ypel2, Ska2, Prr11, ENSMUSG00000095969, Srsf1, Gm11508, Mrps23, Coil, Cox11, Stxbp4, Utp18, Mbtd1, Nme2, Spag9,
B230206L02Rik, Luc7l3, Mycbpap, Rsad1, Acsf2, Xylt2, Gm11542, Kat7, Gm11520, Gm11521, Slc35b1, Gm29477, Phb1, ENSMUSG00000085578, 4833417C18Rik, Ube2z, Atp5mc1, Snx11, Cbx1, Nfe2l1, Copz2, Mir152, Cdk5rap3, D030028A08Rik, Prr15l,
Scrn2, Gm11574, Mir6927, Cisd3, Pip4k2b, Mir8102, Snora21, Rpl23, Lasp1, Fbxo47, Gm11630, Ppp1r1b, Tcap, Pgap3, Zpbp2, Gsdma2, Nr1d1, Wipf2, Rara, Jup, Fkbp10, P3h4, Cnp, Hspb9, Cavin1,
Atp6v0a1, Psme3, Rundc1, Gm27029, Ptges3l, Rpl27, Tmem106a, ENSMUSG00000065820, Rdm1, ENSMUSG00000065767, ENSMUSG00000064702, Arl4d, Dusp3, Cfap97d1, Mpp2, Atxn7l3, Ubtf, Mir6930, Fam171a2, Gpatch8, Eftud2, Dnaaf19, Plcd3, Acbd4, Hexim1,
Fmnl1, Map3k14, ENSMUSG00000078635, Gosr2, C130046K22Rik, Arf2, Mettl2, Tlk2, ENSMUSG00000099681, Taco1, ENSMUSG00000085255, Map3k3, Smarcd2, ENSMUSG00000093133, Mir3064, Bptf, Gm11714, Pitpnc1, Psmd12, Gm11722, Prkca, ENSMUSG00000099630, Amz2, Prkar1a, Abca8b,
1700092K14Rik, 4932435O22Rik, Nherf1, Fdxr, Jpt1, Mif4gd, Slc25a19, Grb2, Itgb4, Galk1, H3f3b, Wbp2, Trim47, Trim65, Mrpl38, Fbf1, Rnf157, Snhg16, Jmjd6, Mettl23, Tnrc6c, ENSMUSG00000085434, Usp36, Cant1, Cbx2,
Cbx4, Card14, Mir1932, Tepsin, Ndufaf8, ENSMUSG00000085636, Reno1, ENSMUSG00000043993, Bahcc1, Faap100, Oxld1, Ccdc137, Slc25a10, Arhgdia, ENSMUSG00000102881, Slc16a3, Gm11791, Narf, Wdr45b, Rab10os, Asxl2, 1110002L01Rik, Dtnb, Dnmt3a, Gm48001,
Dnajc27, Ncoa1, ENSMUSG00000088207, ENSMUSG00000084597, Gm31938, Gm48610, Pfn4, Fam228b, Atad2b, Hs1bp3, Rhob, Ttc32, Gm17915, Trib2, ENSMUSG00000097580, Gm18114, Greb1, E2f6, Slc66a3, Pdia6, ENSMUSG00000113093, ENSMUSG00000062352, Adam17, Gm49586, Ywhaq,
Gm4419, Klf11, Cys1, 2900060N12Rik, Eipr1, Lamb1, Gm29542, Gm29541, Gm48809, Prkar2b, Nampt, Sypl1, Atxn7l1, F730043M19Rik, Polr1f, Hdac9, ENSMUSG00000113792, Bzw2, Ankmy2, Crppa, Arl4a, Arl4aos, Gm15902, G2e3, Ap4s1,
Strn3, Gm35135, Arhgap5, Gm22220, Sptssa, ENSMUSG00000093322, Snx6, Ralgapa1, ENSMUSG00000046747, ENSMUSG00000092949, Gm47682, Gemin2, Gm22973, Trappc6b, Mia2, Klhl28, Togaram1, Lrr1, Arf6, ENSMUSG00000052673, Vcpkmt, Gm3086, Sav1, Tmx1, Frmd6,
ENSMUSG00000113900, Actr10, Psma3, Mnat1, ENSMUSG00000087700, Snapc1, Ppp2r5e, Wdr89, Fntb, Gm47218, Max, Gm35041, Fut8, ENSMUSG00000112150, Gphn, Gm48226, Tmem229b, ENSMUSG00000098601, Vti1b, Rad51b, Zfyve26, Zfp36l1, ENSMUSG00000097729, Srsf5, ENSMUSG00000112880,
Pcnx1, Sipa1l1, Dpf3, Zfyve1, Rbm25, Gm29361, Psen1, Numb, Mideas, Fam161b, Coq6, Entpd5, Bbof1, Aldh6a1, Lin52, Isca2, Npc2, Gm17193, Nek9, ENSMUSG00000113940, Jdp2, Gm47863, Flvcr2, Gpatch2l, Esrrb,
Ahsa1, Vipas39, ENSMUSG00000106561, Slirp, ENSMUSG00000079036, Adck1, Gm5655, Cep128, Gtf2a1, ENSMUSG00000086689, Gm47415, Galc, Gm47439, Kcnk10, Gm47132, Foxn3, Kcnk13, Nrde2, Gm10433, Calm1, Ppp4r3a, D130020L05Rik, Tc2n, Trip11, ENSMUSG00000093579,
Slc24a4, Rin3, Lyset, Moap1, Btbd7, Otub2, Gm47260, Ddx24, Ifi27, Syne3, Vrk1, Bcl11b, Evl, Dync1h1, Gm35558, Hsp90aa1, Wdr20, Zfp839, Rcor1, Tnfaip2, Ckb, Trmt61a, Zfyve21, Xrcc3, Atp5mj,
Adss1, Siva1, Akt1, Pacs2, Tex22, Crip2, Tedc1, Ncapg2, D430020J02Rik, Gm20613, ENSMUSG00000114030, Tasor2, Akr1e1, ENSMUSG00000094772, ENSMUSG00000053499, Pfkp, Larp4b, Gm48890, Gm48869, Gm48871, Zp4-ps, Mtr, Actn2, B3galnt2, Gm47884,
AW209491, Cdk13, Rala, ENSMUSG00000113528, Zscan12, H4c11, H4c12, H2bc22, H2ac22, ENSMUSG00000106281, H2bc12, H2ac12, ENSMUSG00000104608, H4c9, Zfp322a, H3c8, H2bc9, H4c6, H3c6, H4c4, H4c3, H4c2, ENSMUSG00000075029, Slc17a4, BC005537,
Acot13, Tdp2, ENSMUSG00000113216, Cdkal1, Exoc2, ENSMUSG00000056257, D930007J09Rik, Nqo2, Ripk1, Serpinb6a, Bphl, Psmg4, Gm47157, Gm46411, Riok1, Cage1, Txndc5, ENSMUSG00000114638, ENSMUSG00000114491, ENSMUSG00000114662, Pak1ip1, A730081D07Rik, Hivep1, Edn1, Phactr1,
Sirt5, ENSMUSG00000112983, Gm34276, Gm47805, Dtnbp1, ENSMUSG00000089211, 5033430I15Rik, Atxn1, Rbm24, Nup153, Nhlrc1, Ptpdc1, Fam120a, Fgd3, Bicd2, Cenpp, Nol8, Gm25394, Secisbp2, 4833439L19Rik, Higd2a, Nop16, Rnf44, Uimc1, Rgs14,
Pdlim7, Smad5, 1700066J03Rik, Idnk, Ubqln1, Hnrnpk, Rmi1, Naa35, Gm48194, Gm47584, Gm47603, Gm47585, Fancc, Slc35d2, Gm46424, Cdc14b, Uqcrb, Ramacl, Ptdss1, Mterf3, Zfp458, Zfp87, Gm26965, Zfp729a, ENSMUSG00000114923,
D030007L05Rik, Gm47836, Irx4, Ndufs6, Mrpl36, Sdha, Ccdc127, Lrrc14b, Gm46430, Cast, Glrx, Nr2f1, ENSMUSG00000114554, Gm48568, Lysmd3, Rasa1, Zcchc9, ENSMUSG00000082488, Zfyve16, Serinc5, Homer1, Ap3b1, Gm9776, Gm48287, Poc5,
Hmgcr, Gfm2, Nsa2, Gm29501, Gm47550, Tnpo1, ENSMUSG00000103545, Gm48596, ENSMUSG00000114332, Kdg4, Cenph, Pik3r1, Cd180, Cwc27, Srek1ip1, Rgs7bp, ENSMUSG00000042590, Gm48457, Kif2a, 3830408C21Rik, Gm31452, Pde4d, Mir1904, Gm15326, Gpx8,
ENSMUSG00000088814, Snx18, Hspb3, Pelo, Gm10734, Parp8, Nnt, ENSMUSG00000116207, 4833420G17Rik, Zbtb35, Pdhb, Gm48437, ENSMUSG00000084541, Gm48163, Ecd, Fam149b, Ppp3cb, 1810062O18Rik, Synpo2l, Sec24c, Chchd1, ENSMUSG00000097577, Ndst2, Camk2g, Gm30108,
Vcl, Dusp13b, Vdac2, Rps24, Gm26660, Zmiz1, Gm32307, Arf4, ENSMUSG00000090861, Pde12, ENSMUSG00000096052, Mir7672, Arhgef3, Gm49616, ENSMUSG00000088615, ENSMUSG00000114503, Selenok, Rft1, Stimate, Glt8d1, Spcs1, Nisch, Eaf1, Mettl6, Ankrd28,
Dph3, Oxnad1, Ercc6, Ccser2, Psmc6, ENSMUSG00000115275, Ddhd1, Mir5131, Gm15222, Cdkn3, Cnih1, Gm48933, Gmfb, Samd4, Gm49150, Fbxo34, Gm35166, Ktn1, Naa30, Parp2, Rpph1, Gm49342, Pnp, Rnase10, Rnase4,
Ang, Ndrg2, Gm49258, Supt16, ENSMUSG00000097533, ENSMUSG00000104658, Abhd4, Gm3945, Oxa1l, Mrpl52, Rem2, Haus4, Ajuba, Psmb5, Bcl2l2, Gm20521, Pabpn1, Myh6, Mir208b, Myh7, Ngdn, ENSMUSG00000100162, Zfhx2, Rnf31, Psme2,
Tinf2, Gm49067, Nfatc4, Nynrin, Zmym2, Gm33321, Cdadc1, Nup58, Mtmr6, Tnfrsf19, Dleu2, ENSMUSG00000097997, ENSMUSG00000098626, ENSMUSG00000102151, Gm37820, Ints6, Gata4, Kif13b, Hmbox1, Ints9, Extl3, Zfp395, Gm48449, Elp3, Dpysl2,
Gm5464, Chmp7, ENSMUSG00000114446, Ccar2, 9930012K11Rik, Rb1, Gm9212, Snora31, Gtf2f2, Tsc22d1, Gm30246, Ccdc122, Lacc1, Dgkh, ENSMUSG00000115637, Gm49011, Naa16, Tdrd3, Mir5130, Kctd12, Ednrb, Obi1, Sox21, Sox21os1, Dzip1,
Gpr18, Pcca, ENSMUSG00000115490, Gm22031, Fbxo4, Oxct1, Rpl37, Ttc33, ENSMUSG00000087532, Lifr, Nup155, Cplane1, Sub1, ENSMUSG00000115017, Golph3, 1810049J17Rik, ENSMUSG00000103130, Cdh6, Zfp622, Otulin, Trio, Marchf6, Cct5, Atpsckmt, Snord123,
Gm32618, 1700084J12Rik, ENSMUSG00000088062, Gm49091, Laptm4b, Rpl30, ENSMUSG00000115685, Stk3, Vps13b, ENSMUSG00000115834, ENSMUSG00000115127, Ywhaz, ENSMUSG00000093021, Gm49282, Gm34529, Gm16137, Gm22353, Klf10, Gm35248, Azin1, Gm49077, Zfpm2, Gm49526, Emc2, Gm10373,
Taf2, Dscc1, Mtbp, Mrpl13, Sntb1, Zhx2, Atad2, Ntaq1, Gm23475, Fbxo32, Klhl38, Gm24041, Tmem65, Zfp572, Washc5, Nsmce2, Trib1, ENSMUSG00000097493, ENSMUSG00000116498, ENSMUSG00000098308, Cyrib, Asap1, Oc90, Tg, Sla,
St3gal1, Zfat, ENSMUSG00000093387, Khdrbs3, Chrac1, Dennd3, ENSMUSG00000099958, Ptp4a3, Zfp623, Scrib, Nrbp2, Exosc4, Hgh1, Mroh1, Adck5, Zftraf1, Ppp1r16a, Foxh1, C030006K11Rik, 1110038F14Rik, ENSMUSG00000116298, Gm22107, Tst, Mpst, Card10,
Gga1, Triobp, H1f0, Gm49544, Gcat, Pla2g6, Maff, Ddx17, Gm49520, Gtpbp1, ENSMUSG00000064409, Rpl3, ENSMUSG00000105167, Tab1, Xpnpep3, St13, Ep300, ENSMUSG00000080527, ENSMUSG00000103520, Gm22067, L3mbtl2, Rangap1, Tob2, Gm49476, Ccdc134,
Gm49502, Cenpm, Gm20324, Serhl, Rnu12, Cyb5r3, Gm49463, Pacsin2, Samm50, Gm19277, Gtse1, Zbed4, Trabd, Tubgcp6, Hdac10, Cpt1b, Chkb, ENSMUSG00000079242, Gm44502, Gxylt1, Ano6, 4833422M21Rik, Scaf11, Slc38a1, Slc38a2,
Gm38144, Tmem106c, Pfkm, Senp1, ENSMUSG00000097150, H1f7, Snora2b, Kansl2, Ccnt1, ENSMUSG00000091050, Adcy6, Spats2, Mcrs1, 1700120C14Rik, Gm49478, Nckap5l, Gm16537, Gm25897, ENSMUSG00000090500, Lima1, Gm49494, Larp4, ENSMUSG00000100084, Slc11a2, Gm5475,
Dazap2, ENSMUSG00000097093, Eif4b, Spryd3, Igfbp6, Rarg, Myg1, Pcbp2, Cbx5, Hnrnpa1, Mir148b, Zfp385a, Mir6963, Ppp1r1a, Zfp263, ENSMUSG00000084304, Adcy9, Dnaja3, Cdip1, 4930562C15Rik, Mgrn1, Nudt16l1, Gm16861, Glyr1, Ubn1,
Pmm2, Tmem186, Hapstr1, Tekt5, Socs1, ENSMUSG00000116038, Litaf, Snn, Txndc11, Snx29, Cpped1, Parn, A930007A09Rik, Rrn3, Ntan1, ENSMUSG00000099314, Marf1, Mir484, Cebpd, Dnm1l, Top3b, Mapk1, Gm9974, Ube2l3, Hic2,
Gm49573, Snap29, Pi4ka, Lztr1, Thap7, Gm49785, Ccdc74a, Med15, ENSMUSG00000116777, Dgcr6, Ranbp1, Trmt2a, 2510002D24Rik, Gm28539, Klhl24, Gm10241, ENSMUSG00000088049, Eif2b5, Abcf3, Gm15760, Clcn2, Mir7680, Magef1, Igf2bp2, ENSMUSG00000116847,
Gm15651, Dnajb11, AU015336, Plaat1, Opa1, Gm26834, Hes1, Fam43a, ENSMUSG00000116570, Xxylt1, Acap2, Gm46560, Hmgb1-ps6, Senp5, Gm25848, Slc51a, Tnk2, Snx4, 1700007L15Rik, Itgb5, Kalrn, Ropn1, 1700119H24Rik, E130310I04Rik, Fam162a,
Mix23, Fbxo40, Rabl3, Gtf2e1, Ndufb4, Fstl1, Lrrc58, Popdc2, ENSMUSG00000097576, Tmem39a, Arhgap31, Gm19522, Zbtb20, Drd3, Naa50, Atp6v1a, Rmp64, Atg3, Slc35a5, Phldb2, Cip2a, Dzip3, Gm18694, Cd47, Bbx,
Nxpe3, ENSMUSG00000102101, Tfg, ENSMUSG00000086827, Crybg3, 4930453N24Rik, Gm22163, Mir99a, Mirlet7c-1, Gm49590, Btg3, Mrpl39, Adamts5, Hemk2, Ltn1, Rwdd2b, Tiam1, Scaf4, Hunk, Eva1c, Cfap298, ENSMUSG00000116607, Synj1, Paxbp1, 4931406G06Rik,
Il10rb, Ifngr2, Tmem50b, Son, Gart, Donson, Gm10785, Atp5po, ENSMUSG00000087190, Kcne1, Rcan1, Runx1, Setd4, Vps26c, Gm41505, Hmgn1, Get1, Sh3bgr, Prdm15, Zbtb21, B230307C23Rik, ENSMUSG00000097874, Gm21926, Scaf8, ENSMUSG00000116838,
4930517M08Rik, Tmem242, Zdhhc14, Serac1, Gtf2h5, ENSMUSG00000023809, Mpc1, Sft2d1, 4930506C21Rik, Gm49987, Gm49959, Dact2, Gm34510, ENSMUSG00000116851, Chd1, Rgmb, Zfp51, Gm49691, Zfp53, Gm50433, Zfp948, Zfp229, Zfp213, Srrm2, Elob,
Dcpp2, Dcpp1, Amdhd2, Tbc1d24, E4f1, Pgp, Tsc2, Nthl1, Ndufb10, Spsb3, Nubp2, Mapk8ip3, Ift140, Cramp1, Tsr3, Gnptg, Ube2i, Chtf18, Rab40c, Luc7l, Neurl1b, Bnip1, Gm20468, Gm17382, Mir3083,
Hmga1, Gm49774, Rpl10a, Gm49889, Gng5c, Kctd20, ENSMUSG00000117080, Srsf3, Gm16196, ENSMUSG00000117050, Ppil1, Gm50068, Gm26885, Pim1, Rnf8, ENSMUSG00000098374, ENSMUSG00000117376, Zfand3, Gm50019, ENSMUSG00000103207, Btbd9, Glo1, Slc37a1, ENSMUSG00000118295, Wdr4,
Gm50103, Pknox1, ENSMUSG00000093323, Sik1, Brd4, Gm26549, Akap8, Cyp4f41-ps, Zfp472, Zfp81, Adamts10, Zfp414, Hnrnpm, Rab11b, ENSMUSG00000090952, Zbtb22, B3galt4, Brd2, Pbx2, Rnf5, Vars1, Ddah2, Bag6, Prrc2a, Gm17705
